# calcium ion import into cytosol (GO:1902656)

Organism: Caenorhabditis elegans
Source: WormEnrichr library Coexpression Predicted GO Biological Process 2018
Set type: genes predicted for the term from their co-expression with genes already linked to it

Genes (200):
dhhc-11 F54C9.7 ckr-2 abts-3 bug-1 nmr-1 acr-9 acy-1 tig-2 jnk-1 ccb-1 cmk-1 unc-103 unc-77 Y57G11C.22 egl-23 syd-1 cle-1 slo-2 daf-10 npr-26 cpna-5 snn-1 F43C9.2 rimb-1
qui-1 che-11 snet-1 dop-3 unc-18 lgc-41 lgc-12 egl-36 che-12 clip-1 egl-47 tbc-16 trk-1 gar-2 lgc-56 gsa-1 unc-86 npr-3 acr-12 npr-16 egl-21 osm-5 lgc-36 bbs-8 mec-18
pde-1 unc-36 flp-12 rgs-3 lron-14 capa-1 glr-1 snt-4 unc-14 unc-25 gcy-32 sad-1 F09G8.5 twk-3 slo-1 unc-4 sbt-1 daf-7 F26E4.3 unc-43 lgc-57 tbc-18 gnrr-4 gcy-8 mec-12
npr-28 acr-15 kvs-1 unc-41 unc-119 snt-7 tyra-3 gpa-7 F10E7.9 nlp-14 mec-17 cha-1 lgc-46 cka-2 twk-17 unc-17 kin-29 lgc-58 twk-29 plc-1 lgc-24 lgc-28 npr-18 ric-19 lgc-26
mps-1 nhr-258 mec-4 rbf-1 acr-2 lgc-30 rab-3 ift-139 lev-1 lgc-38 F21D12.3 unc-104 mec-1 ZK470.1 tag-180 cho-1 ptp-3 ida-1 gcy-18 ser-7 tbc-8 mec-10 cal-4 sra-12 ncx-4
npr-27 snt-1 osm-1 cab-1 mgl-3 glc-3 lgc-4 lgc-39 srd-28 flp-9 amt-3 glr-5 mapk-15 ceh-24 rga-6 rab-37 ubc-17 flp-1 daf-37 tyra-2 unc-10 sol-1 twk-43 acr-14 aex-3
gar-1 flp-11 avr-14 irk-1 ser-2 inpp-1 mec-9 scd-2 pdfr-1 nca-2 unc-8 acy-2 mec-2 cat-1 ins-3 unc-79 egl-2 lgc-25 mec-7 deg-3 mcp-1 unc-13 unc-80 unc-30 cdka-1
kin-1 unc-2 gbb-2 unc-9 odr-2 cup-4 lite-1 mod-1 mec-3 marc-5 unc-38 unc-58 unc-122 che-2 mab-9 madd-4 unc-47 lim-4 lad-2 dop-2 cdkl-1 dop-1 pde-4 dop-5 gcy-23
